Gene list: PMC5648772-41467 2017 933 MOESM6 ESM.xlsx-Selected MTOR Pathway genes-Gene Complex MTOR
Species: Homo sapiens
Database: Enrichr library Rummagene kinases
Study: PMC5648772
Set type: gene sets mined from supplementary tables of open-access papers
Resource: https://rummagene.com/

Genes (31):
AKT1, APC, ATG14, AXIN1, CAD, GRB10, GRB2, IRS1, KSR1, MAPKAP1, MLST8, MTOR, NF1, PDK1, PTEN, PTPA, RAC1, RHEB, RICTOR, RPS6KB1, RRAGA, RRAGB, RRAGC, RRAGD, TBC1D7,
TFEB, TSC1, TSC2, ULK1, XYLT2, ZHX2
